Organism: Homo sapiens
Source: ChEA3 tissue library, innate immunity
Content: genes co-expressed with the factor in samples of this tissue

Co-expressed genes (300):
SMIM22, ATP6V1G1P7, STX7, ZNF415, ZNF221, SOSTDC1, MTA3, LRP2BP, NEXMIF, ANKRD36BP1, PCDH9, KLC2, ZNF248, ZNF776, RPS12P20, ZNF559, TM4SF20, SEMA4F, ANKAR, ANKFN1, PABPC1P11, TBX4, ZNF460, BRD3, PCDHAC2,
GPR63, ZNF197, SHLD2P2, RPS3AP41, CCDC187, FAM90A18, FAM90A19, FAM90A16, FAM90A9, RP11-142L1.3, EEF1DP6, HMGB1P7, OR2AO1P, OR11H12, HMGB1P16, CTD-2301A4.3, CTD-2643K12.1, PCGF7P, RP11-1060J15.3, RP11-432M8.18, NMD3P1, SRMP2, AGL, MROH2B, RPL36AP13,
RNF43, CH17-60O17.7, RP11-236P24.1, RP11-480N24.4, RP11-175P19.2, RPS6P7, FBXO21, PLEKHB1, RP11-151H2.3, SNX32, RP11-1084A12.1, RP11-383G6.4, DACH2, RP11-677M14.6, OR11H13P, XBP1P1, RPL32P26, RP11-50E11.2, WDR35, DAO, RAB40A, AGGF1, MTND5P5, MBD3L3, RP11-73E6.2,
HMGB1P8, BANK1, DBIL5P2, IGKV1-9, OTP, ABLIM1, DNAAF10, AC003006.7, RPS6P16, ZNF594, ANAPC4, BBS4, TSPYL3, FTLP15, ST13P5, TMEM231, RP11-834C11.7, ACADL, OR2A7, ZNF780B, POPDC1, OBSCN-AS1, RP11-69L16.5, TEX12, ZNF280C,
RP11-383F6.1, STRIP1, UCP3, CPLANE1, RP5-1009N12.1, RP11-766H1.1, RP11-257K9.8, VPS41, OLFML1, SAXO6, HUNK, SLC30A9, FGD1, GRM3, DNAI7, NUP133, RP11-472B18.1, ABCA11P, SACK1C, TEKT2, AIF1L, HIRIP3, ASAP3, ZNF660, ZNF239,
TRAV29DV5, EEF1DP4, MIGA1, RPS26P56, ASTN1, ALB, LYG2, HMGN1P35, FNDC9, GDF5, RP4-809F18.1, RADX, ARMC10P1, SSX2, UGT8, EXOC6, OR7A19P, RP11-301G19.2, BNIP3P8, AC013399.3, RP11-325L12.5, RP11-117N2.2, GIGYF2, RAD17P2, RP11-91P24.3,
RP11-373N22.4, RP11-288C17.1, AC011431.1, RP11-277I20.2, HNRNPCP7, KATNBL1P3, CTD-3035D6.1, RP11-144C15.1, RP3-465N24.5, RP11-343C2.7, TULP1, FCF1P1, PRSS29P, AK4P2, CHST4, PTTG1P1, RP11-100G15.12, ZNF560, FBXW8, FAM161A, GRM7, CTB-50L17.14, NT5C3B, RP11-95J11.1, NOXRED1,
PKD2L2, AC130709.1, ZC3H12B, RP11-277I20.3, KCNJ12, SRSF9P1, NPM1P11, CCDC8, CYP4A22, UFL1, KIF27, SLC23A3, DPY19L1P1, PIGFP2, NME9, PYHIN1, FTO, DDX18P1, ASB16, RP3-340H11.2, SCN1A, RP4-631H13.6, SNCB, CFAP65, AFP,
CD27, DPH7, OR7E59P, RWDD4, FAM78B, CNTNAP3B, AC016549.1, UGT2A1, RP11-767N6.2, RP11-347J14.4, FAM50B, SAMD15, CABP1, ZSCAN21, ACSM2B, RP11-74C1.2, JAKMIP3, PHB1P3, RGS17, ZNF385D, XRCC6P2, MYT1, SLF2, ZNF263, OR51E2,
RPS11P6, STMN1P1, RALGPS2, SPECC1L, PALMD, AGAP10P, RPSAP18, MYO18B, FAM90A24, HP1BP3, PCDHGA3, DND1P1, ZNF135, RP11-760D2.13, SCAPER, RP13-585F24.1, ESAM, ETF1P2, RP11-835E18.4, ZNF418, PCNP, ZNF559-ZNF177, PPP1R14D, SMYD4, DPPA3,
NPAP1, ZNF624, AC233755.1, SERBP1P3, CFAP300, LNPK, KIRREL3, FAM234B, RPL7AP26, LYPD8, BMP3, MATN1, EHMT1, OPN1SW, KRIT1, RPL12P44, LMBR1, TSSK2, ELAPOR2, SRSF12, GDPD1, SUDS3, H3C6, EMBP1, PRPF40B,
KCTD1, MOBP, ZRSR2P1, GFRAL, CTD-2542C24.2, TMEM106B, UTP14C, GCFC2, FCRL1, HLTF, THAP12P9, SYNJ2BP, RPL17P33, TEX13C, CCNJL, PPP1R12B, DYNC2LI1, NSMCE3, FFAR1, CCDC196, NFX1, RPS15AP1, RP11-29O13.1, FBXO2, AKAP11

Transcription factor: ZNF658 (zinc finger protein 658)
